# MET (MET proto-oncogene, receptor tyrosine kinase)

Organism: Homo sapiens
Source: KEA3, GTEx.coexp library
Content: genes co-expressed with the kinase across GTEx samples

Co-expressed genes (300):
ABCA6, ABCC6, ABCC9, ABCD3, ABHD14B, ABHD15, ABLIM3, ACADS, ACBD3, ACKR2, ACSM5, ACVR1, ADGRF5, ADGRG6, ADGRL4, ADH1B, AFAP1L1, AFF1, AGMO, AGTR1, AHR, AMOTL2, ANXA2, APOL6, ARHGAP29,
ARHGAP42, ARHGEF15, ASS1, ATF1, ATOH8, ATP13A3, BCAR3, BFAR, BIRC2, BMP2, BOD1, C11orf52, C2, C5orf15, CAT, CAV1, CAV2, CD300LG, CD36, CD59, CDV3, CFI, CHD9, CLINT1, CMTM8,
CNGA1, CNOT12, CPM, CRK, CRLS1, CRYBG3, CRYZL2P, CYB5A, DCBLD1, DDI2, DDX21, DERA, DERL1, DHRS3, DHX29, DIPK2B, DLC1, DMRTA1, DNAJC22, DNAJC25, DPP9, DUSP23, EBF2, EBF3, ECHDC1,
ECHDC3, EDEM3, EFNA1, EFNB1, EHD4, EI24, EIF3A, EIF4G1, ELK3, ELOA, ENPP1, EVA1A, FAH, FAM124B, FAM241A, FASTKD2, FBXL4, FMO3, FNBP1L, FNDC3B, FOXO1, FREM2, FST, FUOM, FURIN,
G3BP1, GALK2, GARRE1, GBE1, GCFC2, GCLM, GGCX, GHR, GNL2, GNPNAT1, GPT, GRWD1, GXYLT1, H6PD, HEXB, HIPK3, HOXC9, HPN, HTR1F, IARS2, IER3IP1, IFRD2, IL6ST, INHBB, IQCH-AS1,
ITGA6, KDELR2, KDR, KIAA1217, KLB, KLF6, KRR1, LAMB1, LAMC1-AS1, LARP4, LBX2, LBX2-AS1, LINC01836, LMAN1, LSG1, LTBR, LTV1, LYSMD3, MAGT1, MAIP1, MAK16, MAN1A1, MEOX2, METTL1, MFAP3,
MGMT, MIX23, MMAA, MMRN2, MOCS1, MT2A, MTARC2, MTHFD1, MYCT1, MYO1B, NAA50, NAGS, NARS2, NCK1, NIT2, NLN, NMD3, NNMT, NOL10, NOL11, NOM1, NOP14, NR1H3, NRIP1, NRP1,
NUDCD1, PALMD, PANX1, PDF, PDIA5, PDLIM1, PDP2, PEMT, PEX13, PFKFB1, PIK3R4, PMM2, PNPLA3, POFUT1, PPARG, PRKAA1, PROCR, PROS1, PROSER2, PRRC1, PRXL2C, PTPN14, PTPRM, PUM3, PUS7,
PVR, RAB11B-AS1, RAB17, RAD23B, RALGAPA2, RAPH1, RBMS2, RBP4, RIOX2, RNASE4, RORC, RPF2, RPS6KA3, RRAS2, RRN3, RRP15, SCN4A, SCP2, SDE2, SEC11A, SEC16B, SEC24B, SEPSECS, SERPINF1, SERPING1,
SETD7, SH3D19, SH3RF1, SHC1, SHLD2, SHMT1, SIK2, SLC25A13, SLC25A16, SLC25A24, SLC2A10, SLC30A5, SLC30A6, SLC38A2, SLC38A4, SLC43A3, SLC66A1LP, SLC7A2, SLFN11, SMAD1, SMAD3, SNHG16, SOCS6, SPATS2L, SPPL2A,
SPRED2, SPRY1, SPRYD4, SRFBP1, SRPX, SRPX2, STBD1, STEAP3, STEAP4, SUCLG2, SUCLG2-DT, SURF4, TBC1D23, TEAD1, TEAD4, TFB2M, TFG, TFPI, TGDS, TGFBR2, TIGD2, TM9SF1, TMED2, TMED5, TMEM192,
TRIP11, TRPM7, TSKU, TSPAN4, UACA, UGGT1, UGP2, UTP15, UTP20, UTRN, VEGFC, VKORC1L1, WARS2, WDR36, WDR43, WWC2, WWP1, XYLB, YES1, YIF1A, ZBED6, ZBTB42, ZNF22, ZNF697, ZZZ3
